# multiple epiphyseal dysplasia 2

Organism: Xenopus laevis
Source: Alliance of Genome Resources disease annotations
Evidence codes: IEA electronic annotation

A multiple epiphyseal dysplasia due to collagen 9 anomaly that has material basis in heterozygous mutation in the COL9A2 gene on chromosome 1p34.

Associated genes (2):
- col9a2.S (collagen, type IX, alpha 2 S homeolog): implicated via orthology, IEA based on COL9A2 (Hsa)
- col9a2.L (collagen, type IX, alpha 2 L homeolog): implicated via orthology, IEA based on COL9A2 (Hsa)

Identifier: DOID:0070298
Synonyms: EDM2
Parent terms: is a autosomal dominant disease; is a multiple epiphyseal dysplasia due to collagen 9 anomaly
